Organism: Rattus norvegicus
Source: miEAA, GO Annotations indirect mature

microRNAs (3):
- rno-miR-30c-1-3p
- rno-miR-384-5p
- rno-miR-1-3p

microRNA set: B cell activation (GO:0042113)
